# CSNK1G2 (casein kinase 1 gamma 2)

Organism: Homo sapiens
Source: KEA3, PhosphoSitePlus 2021 library
Content: substrates from PhosphoSitePlus

Substrates (4):
- BECN1 (beclin 1)
- CERT1 (ceramide transporter 1)
- IRS4 (insulin receptor substrate 4)
- SMAD3 (SMAD family member 3)
